isotype switching
Sus scrofa, Gene Ontology annotations

The switching of activated B cells from IgM biosynthesis to biosynthesis of other isotypes of immunoglobulin, accomplished through a recombination process involving an intrachromosomal deletion involving switch regions that reside 5' of each constant region gene segment in the immunoglobulin heavy chain locus.

Identifier: GO:0045190
Synonyms: class switch recombination; class switching; isotype switch recombination
Parent terms: is a somatic recombination of immunoglobulin genes involved in immune response; is a B cell activation involved in immune response
Child terms with annotated genes: isotype switching to IgG isotypes (1)
Aspect: biological process
Evidence codes: IBA biological aspect of ancestor; IEA electronic annotation

Genes annotated directly (1):
- SANBR (SANT and BTB domain regulator of CSR): involved in, IBA

Genes annotated directly: involved in, IEA (6):
- EXOSC6 (exosome component 6)
- NFKBIZ (NFKB inhibitor zeta)
- EXOSC3 (exosome component 3)
- RNF8 (ring finger protein 8)
- BATF (basic leucine zipper ATF-like transcription factor)
- PCYT1A (phosphate cytidylyltransferase 1A, choline)

Further genes annotated to more specific terms (1):
HSPD1
